# recurrent hypersomnia

Organism: Drosophila melanogaster
Source: Alliance of Genome Resources disease annotations
Evidence codes: IEA electronic annotation

A sleep disorder that involves recurring bouts of excessive amounts of sleepiness.

Associated genes (1):
- CG2201 (uncharacterized protein): implicated via orthology, IEA based on CHKB (Hsa)

Identifier: DOID:8619
Synonyms: disorders of excessive somnolence; DOES (Disorders of Excessive Somnolence); Excessive Somnolence Disorder; excessive somnolence disorders; Hypersomnia; Hypersomnias
Parent terms: is a Intrinsic Sleep Disorders
Child terms with annotated genes: narcolepsy (1)
